Organism: Danio rerio
Source: Alliance of Genome Resources disease annotations
Evidence codes: IEA electronic annotation

Associated genes (1):
- slc10a1 (solute carrier family 10 member 1): implicated via orthology, IEA based on SLC10A1 (Hsa)

Disease: familial hypercholanemia 2
A steroid inherited metabolic disorder characterized by persistently increased plasma levels of conjugated bile salts apparent from infancy that has material basis in homozygous or compound heterozygous mutation in the SLC10A1 gene on chromosome 14q24.
Identifier: DOID:0061182
Synonyms: FHCA2; NTCP deficiency; SLC10A1-RELATED CONDITION
Parent terms: is a autosomal recessive disease; is a Familial Hypercholanemia
